GO term: positive regulation of pancreatic stellate cell proliferation
Species: Rattus norvegicus
Database: Gene Ontology annotations
Description: Any process that activates or increases the frequency, rate or extent of pancreatic stellate cell proliferation.
Identifier: GO:2000231
Parent terms: is a positive regulation of fibroblast proliferation; is a regulation of pancreatic stellate cell proliferation
Regulates: positively regulates pancreatic stellate cell proliferation
Aspect: biological process
Evidence codes: IDA direct assay

Genes annotated directly (1):
- Il13 (interleukin 13): involved in, IDA PMID:20100461
